Set: basolateral protein secretion (GO:0110010)
Species: Drosophila melanogaster
Database: FlyEnrichr library GO Biological Process GeneRIF Predicted zscore
Set type: genes predicted for the term from their co-expression with genes already linked to it

Genes (57):
AGO2, alpha-Spec, ATP6AP2, C1GalTA, CDase, Cdc42, CG5961, Cog7, cora, cpa, CrebA, crq, egr, EndoGI, Gale, gammaCOP, Hem, Idgf3, Jra, l(2)gd1, LanB1, LanB2, LKRSDH, Madm, MAPk-Ak2,
Mkk4, Moe, MTF-1, Myo31DF, mys, nau, Pat1, PGRP-LF, pigs, ppk28, puc, Pvf2, Rab1, Rab6, Rab7, Rac2, SCAR, scf, sd, Sec6, Shc, shrb, spi, spz, sqh,
SREBP, Strica, Swip-1, TM9SF2, Vps2, wgn, Xbp1
